Organism: Homo sapiens
Source: Harmonizome dataset CCLE Cell Line Gene CNV Profiles
Set type: cell line
Association: gene-cell line associations by copy number variation of gene across cell lines
Measurement: copy number variation by microarray

High copy number (455):
MIR9-2, TMEM161B-DT, TMEM161B, MIR3660, MIR9-2HG, SNCA-AS1, SNCA, MEF2C, CWH43, SELENOW, EHD2, MMRN1, MIR3190, MIR3191, BBC3, MEIS3, BICRA, C5AR1, C5AR2, CCDC9, INAFM1, DHX34, ARHGAP35, TMEM160, ZC3H4,
SNAR-E, SAE1, AP2S1, NPAS1, PNMA8B, PNMA8A, CCDC8, KPTN, ZNF541, STRN4, FKRP, PTGIR, DACT3, DACT3-AS1, GNG8, CALM3, PRKD2, MIR320E, SLC1A5, PPP5D1P, NAPA-AS1, NAPA, LINC01002, SLC8A2, PPM1N,
VASP, FOSB, RTN2, OPA3, PPP5C, HIF3A, NANOS2, NOVA2, DKFZP434J0226, IGFL1, IGFL2, IGFL3, IGFL4, MIR769, CCDC61, PGLYRP1, CDYL2, GIPR, MIR642B, EML2-AS1, MIR642A, MIR330, EML2, SNRPD2, QPCTL,
GPR4, FBXO46, DMWD, LOC388553, SIX5, DMPK, BCO1, POLR1G, ERCC1, KLC3, ERCC2, SYMPK, FOXA3, IRF2BP1, MYPOP, RSPH6A, MARK4, EXOC3L2, BLOC1S3, CKM, NOP53, SNORD23, PPP1R13L, PKD1L2, TRAPPC6A,
CLASRP, GEMIN7, ZNF296, PPP1R37, NKPD1, IGSF23, ELAPOR1, RELB, APOC1P1, APOC4, APOC4-APOC2, APOC2, CLPTM1, MIR4531, CELSR2, PSRC1, SARS1, SORT1, MYBPHL, APOC1, RCSD1, MPZL1, PVR, MPC2, GPR161,
SFT2D2, TIPRL, STYXL2, GPA33, MAEL, TADA1, POGK, FMO9P, APOE, ILDR2, CEACAM19, DCAF6, CEACAM16, LINC00298, XCL2, LOC100505918, MIR557, XCL1, ANKRD36BP1, TBX19, GPR52, CREG1, POU2F1, CD247, NECTIN2,
TOMM40, KIAA0040, ADCY10, ATP1B1, BCAM, CBLC, BCL3, RC3H1, MRPS14, CACYBP, TNN, CENPN, ATMIN, C16orf46, GCSH, SLC19A2, CCDC181, BLZF1, CMC2, SCYL3, METTL18, SERPINC1, SCARNA3, MIR3658, HSD17B7,
CCDC190, TMCO1, FIRRM, COP1, SNORD47, SNORD77, SNORD44, GAS5-AS1, GAS5, SNORD75, SNORD81, SNORD78, SNORD79, SNORD74, SNORD80, SNORD76, ZBTB37, TNFSF4, TNFSF18, LOC100506023, METTL13, DPT, MIR3119-2, MIR3119-1, NTMT2,
F5, SELP, SELL, MIR3120, MIR214, MIR199A2, DNM3OS, SUCO, CCSER1, LINC00626, MGST3, LOC440700, ALDH9A1, FAM78B, MIR921, RGS4, MFAP2, DDR2, LOC100505795, LINC01142, GORAB, MYOC, VAMP4, FMO6P, FMO3,
MIR1295A, MIR1295B, PRDX6, CENPL, SLC9C2, FASLG, ATP13A2, SELE, PIGC, C1orf105, RXRG, LMX1A, LRRC52, NUF2, PRRX1, FMO2, LRRC4C, TOP1P1, MROH9, KLHL20, DARS2, FMO1, PYHIN1, LOC730159, OR6K6,
OR6N1, KIFAP3, OR6K2, OR6K3, OR10Z1, SPTA1, OR6N2, MNDA, FMO4, LOC400794, NME7, TNR, UCK2, PRRC2C, OR10J3, ANKRD45, AIM2, FCER1A, ACKR1, CADM3, CADM3-AS1, IFI16, OR6Y1, OR10X1, OR6P1,
OR10J1, CRP, APCS, MIR556, LCE1E, SPATA46, LCE3C, DUSP23, FCRL6, CFAP45, VSIG8, SNHG28, SLAMF8, UAP1, OR10K2, OR10T2, OR10R2, OR10K1, DUSP12, CD1B, CD1E, OR10J5, MIR4654, C1orf226, UHMK1,
SH2D1B, LINC01133, KCNJ10, TAGLN2, PIGM, IGSF9, KCNJ9, IGSF8, ATP1A2, SLAMF9, ETV3, CYCSP52, ETV3L, LRRC71, MIR765, ARHGEF11, PEA15, DCAF8, CASQ1, SLAMF6, FCRLB, CD5L, CD1C, CD1A, SH2D2A,
INSRR, LOC646268, NTRK1, PEAR1, CFAP126, FCRL1, PEX19, NHLH1, DNM3, OLFML2B, NOS1AP, FCRLA, FCRL2, OR2T11, CD1D, CRABP2, METTL25B, MRPL24, ISG20L2, HDGF, LY9, PRCC, FCRL5, PPOX, B4GALT3,
USP21, UFC1, ADAMTS4, DEDD, PFDN2, KLHDC9, NIT1, KIRREL1, SDHC, MPZ, SLAMF7, NRG3, SLAMF1, CD84, SUMO1P3, NCSTN, COPA, OR2T27, FCRL4, VANGL2, FCRL3, ITLN1, TSACC, NAXE, GPATCH4,
TTC24, CD244, HAPLN2, PMF1, PMF1-BGLAP, BGLAP, PAQR6, CCT3, NR1I3, MIR5187, FCER1G, APOA2, NDUFS2, TOMM40L, GLMP, SMG5, VHLL, TMEM79, ARHGAP30, TSTD1, NECTIN4, USF1, F11R, ITLN2, ZNF692,
ZNF672, MIR3124, SH3BP5L, IQGAP3, PBX1, PGBD2, RGS5, POU5F1P4, CD48, DKK2, OR14I1, MEF2D, SCARNA4, SNORA80E, KHDC4, MIR9-1, MIR9-1HG, NES, BCAN, PCP4L1, RHBG, LYPD8, SLC25A44, SEMA4A, MIR555,
RIT1, SYT11, RXFP4, SSR2, OR2T10, MSTO1, LAMTOR2, RAB25, MEX3A, NEUROG2, MIR367, MIR302C, MIR302D, MIR302B, MIR302A, CISD2, ZGRF1, LARP7, UBE2D3, RUSC1-AS1, RUSC1, UBQLN4, MIR1243, ENTREP3, CLK2,
SCAMP3, PAPSS1, FDPS, PKLR, HCN3

Low copy number (940):
EPB41L5, ZHX2, ITGB5, ADPRH, POGLUT1, CD80, TMEM39A, TIMMDC1, RUNX1T1, NTNG1, PARP2, LOC100128714, NPHP3-AS1, SCHIP1, ARSG, SH2D4B, PSMG4, BRD3OS, LINC01281, RNU6ATAC, IQCJ-SCHIP1, MIR4669, SARDH, WDR5, RXRA,
NRBP2, PUF60, CCDC166, LINC02878, MIR4664, SACK1H, ZNF707, MAPK15, MIR937, SCRIB, CYC1, SHARPIN, WDR97, MAF1, GPAA1, ZNF696, MAFA, GLI4, ZFP41, PPFIA2, BRD3, MIR661, EPPK1, LYPD2, SLURP1,
THEM6, EXOSC4, PARP10, SPATC1, GRINA, OPLAH, CYP11B1, LY6E, CYP11B2, LY6S-AS1, LY6E-DT, LY6H, IQANK1, HGH1, MROH1, HSF1, SCX, BOP1, DGAT1, SCRT1, FBXL6, CATSPERQ, SLC52A2, MIR939, MIR1234,
CPSF1, GSDMD, MROH6, NAPRT, TOP1MT, PLEC, ARC, GML, LY6K, PSCA, LOC100288181, ZNF34, ZNF251, PPP1R16A, C8orf82, SLC33A2, LRRC14, LRRC24, RECQL4, GPT, FOXH1, KIFC2, RUMY2, ADGRB1, ADCK5,
SLC39A4, VPS28, RHPN1-AS1, RHPN1, TIGD5, LOC400620, ZNF517, RPL8, FCGR1BP, H2BP1, PYCR3, EEF1D, DMXL1, GPR20, LINC01300, C8orf33, ZNF16, FAABTP, TONSL, HAS2-AS1, HAS2, DENND3, DSCC1, RAB21, LINC00051,
ARHGAP39, TMED10P1, ZNF252P-AS1, ZNF252P, MTBP, SLC45A4, UTP23, RAD21-AS1, MIR3610, JRK, COL14A1, ZC3H3, ZNF7, ZNF250, RAD21, TAF2, KCNK9, COL5A1, FZD1, ZFTRAF1, CASD1, PEG10, SGCE, COL1A2, CDKN2C,
ARTN, MRPL13, PTP4A3, B4GALT2, AARD, DEPTOR, CCN3, ATP6V0B, COMMD5, KDM4A, KDM4A-AS1, LINC00469, FAF1, DPH2, ZNF655, ZSCAN25, TMEM225B, ZKSCAN5, ZBED8L, ZNF394, CCT6A3P, CHRAC1, YWHAEP1, EIF3H, ENPP2,
COLEC10, MED30, LINC00977, MIR4472-1, DPY19L2P4, ASNS, MGC72080, SNORA22, CCT6A2P, HGF, MIR3609, TMEM130, SAMD12-AS1, TRHR, TMEM74, MIR3654, LOC100287704, ENY2, EBAG9, NUDCD1, CLDN12, PDK4, PON2, ASB4, ARPC1B,
PTCD1, BUD31, PDAP1, MYH16, NPTX2, ATP5MF, CYP3A7, CYP3A5, KPNA7, CYP3A7-CYP3A51P, ZNF789, ST3GAL3, SMURF1, ZNF117, ERV3-1, ZNF273, ZNF680, LOC641746, ZNF107, GNAT3, IPO13, GUSB, VKORC1L1, SRI, STEAP4,
TEX47, MAL2, ABRA, STEAP1, ZNF733P, OC90, ASAP1-IT1, MIR4471, ATP6V1C1, PABPC1, LINC00174, TNFAIP8, RNY4, KLF10, HBEGF, MIR548A3, AZIN1, MIR5680, RRM2B, UBR5, OCM2, SNX31, LOC493754, PKHD1L1, SEM1,
MIR591, DLX5, DLX6-AS1, SDHAF3, DLX6, PON3, CPSF4, ATP5MF-PTCD1, PON1, TMEM248, SBDS, GNAI1, BRI3, BHLHA15, GTF2IRD1P1, RABGEF1, ZNF706, SLEAR, NACA4P, ZNF735, ZNF736, ZNF138, POP1, SLC30A8, PCDHB2,
TAF7, SLC25A2, PCDHB4, PCDHB5, PCDHGB8P, PCDHB1, PCDHB6, PCDHB15, PCDHB19P, PCDHB14, PCDHB18P, ZNF623, PIP4P2, LINC01005, MIR4661, ADRB2, IK, DND1, CD14, TMCO6, WDR55, MIR3655, NDUFA2, SLC35A4, APBB3,
EIF4EBP3, SRA1, SLC25A40, DBF4, TP53TG1, ABCB4, KCNV1, GRM3, TMEM243, ASAP1-IT2, TNFRSF11B, CRCP, ASL, DCSTAMP, STEAP2, CADM2, SLC19A3, TMEM71, HPYR1, TAC1, FBXO43, POLR2K, COX6C, ANKRD46, YWHAZ,
KIF20A, CDC23, HDAC3, FCHSD1, RELL2, LOC100505658, ARAP3, WNT8A, ETF1, SNORD63, HSPA9, FAM53C, REEP2, MAMDC2, SH3TC2, AFAP1L1, MIR145, MIR143, PCDHB17P, IL17B, SLC4A9, SEMA3C, RIPK2, PTPRF, EMC2,
IGIP, PURA, VTRNA1-3, VTRNA1-1, CROT, KCTD7, ERICH5, PPP1R9A, ARPC1A, LOC100506136, SDK2, SNTB1, LRRC69, INTS4P2, BAIAP2L1, TECPR1, GJC3, TRIM4, OR2AE1, RPL30, SNORA72, HCG4B, RIDA, MIR3151, SLC26A7,
PCDHB3, PCDHAC1, PCDHA13, PCDHA12, PCDHAC2, CD74, TCOF1, DCAF13, PCDHB16, RPS14, ARSI, CAMK2A, BAALC-AS2, ZMAT2, HARS2, HARS1, CD36, NECAB1, GPIHBP1, OTUD6B, LINC00536, CALB1, ZNF727, MYOZ3, RBM22,
GSDMC, MIR5194, SNHG4, SNORA74A, AGO2, CFAP69, LRP12, TM4SF20, MIR5703, MFF, SLC19A4P, MTDH, AUTS2, RNF19A, SPAG1, GFRA3, CSNK1A1, CDC25C, EGR1, ELAPOR2, DMTF1, PCDHB7, GRPEL2, KDM3B, PCDHB8,
PCYOX1L, BET1, GNG11, TRRAP, ODF1, HMGXB3, TIGD6, SLC26A2, PDE6A, ARHGEF37, C5orf46, SPINK7, SPINK6, SPINK14, ZFAT-AS1, PFDN1, CYSTM1, VTRNA1-2, SYBU, ECSCR, FBXO38, HTR4, STAG3L4, MROH5, ZKSCAN1,
ZNF3, ZSCAN21, AZGP1, AZGP1P1, CYP3A4, CYP3A43, MIR5692C2, KCNS2, BAALC-AS1, ZBTB10, ANKHD1, ANKHD1-EIF4EBP3, CDX1, SLC25A32, PCDHB11, PCDHB12, PCDHB13, TFPI2, C8orf88, TMEM64, MIR653, MIR489, MIR4652, HEPACAM2, DECR1,
NBN, SYNPO, DCTN4, DUBR, HEY1, ABCB1, MTERF3, PMS2P4, CYP51A1, TSPYL5, COL4A3, SMIM3, ANGPT1, RBM12B-AS1, RBM12B, LAPTM4B, TMEM67, CPNE3, BRD8, RMDN1, ATP6V0D2, NME5, SPRY4, DIAPH1, GNPDA1,
RNF14, FAM13B, MIR30B, MIR30D, PCDH1, MYOT, PKD2L2, LOC729080, DCAF4L2, SCGB3A2, E2F5, FSBP, RBIS, NPY6RP, GNGT1, HHLA1, GTPBP10, MTERF1, MFAP3, STING1, MZB1, SPATA24, PROB1, SLC23A1, NDFIP1,
SAP30L, SLC25A13, OSGIN2, LOC441242, GPC2, PVRIG, MBLAC1, MIR4658, COPS6, GAL3ST4, TRAPPC14, STAG3, LAMTOR4, CASTOR3P, CNPY4, FABP5, PMP2, FABP4, FABP9, FABP12, EMBP1, NIPAL2, BAALC, ZFHX4-AS1, CTHRC1,
SLC6A7, PCDHB9, PCDHB10, HNRNPA0, SAMD9L, VPS50, SAMD9, MIR2053, SPINK9, NDST1, STMN2, PSKH2, MIR5197, MIR5708, RUNDC3B, GATAD1, PEX1, MGC16142, RBM48, UQCRB, FAM133B, CA1, CA3, CA2, LRRD1,
RGS22, HAND1, AGFG1, GEM, KRIT1, CIBAR1, CA13, DNAAF11, WWP1, PDP1, MIR378D2, LOC100500773, CFAP418, PCDH12, CARMN, PLEKHF2, MAGI2-AS2, MIR599, MIR875, ADAM30, NDRG1, MIR548AO, EIF3E, MIR3141, FAM114A2,
RPS2P32, MALSU1, DNAJC18, POU4F3, OSR2, SPDYE3, TAF6, SLC10A5, IMPA1, ZFAND1, PEX2, MATN2, LRRCC1, SEMA3A, MIR548AI, CALCR, MRPS28, TPST1, MATR3, AKAP9, ZNF92, LINC02906, LOC286094, DELE1, SPINK1,
ANKIB1, TMEM60, PHTF2, NDUFAF6, TP53INP1, INTS8, CCNE2, REG4, NBPF7P, PHGDH, KHDRBS3, TOMM7, SNORD93, NOTCH2, CSF1R, PPARGC1B, GPNMB, NUP42, RSPO2, IL6, NRG2, CXXC5, CLK2P1, CCDC126, GPR151,
TCERG1, LARS1, RBM27, PPP2R2B-IT1, PTK2, IL7, SNX16, PMS2P1, CHMP4C, ELK2AP, ZC2HC1A, PKIA, EPO, GIGYF1, POP7, GNB2, EPHB4, PILRA, PILRB, MEPCE, PPP1R35, ZCWPW1, NYAP1, SPACDR, TSC22D4,
TFR2, ACTL6B, MOSPD3, PCOLCE, NPVF, ZNF704, UFSP1, TRIP6, SLC12A9, SRRT, SPDYE7P, SBDSP1, SEMA3D, FZD6, SPATA31J1, CYCS, PDGFRB, ZNF697, MAGI2-AS3, FAM221A, GSDME, IRGM, KLHL3, MIR874, KCTD16,
CNOT8, FLJ46284, HSD3B1, YIPF5, ARHGAP26-AS1, TPD52, PTDSS1, STK32A, PAIP2, CDK6, TRIQK, CYRIB, CNGB3, FAXDC2, PCDHGC3, PCDHGC4, PCDHGC5, LOC100288748, ESRP1, DPY19L4, LOC100506178, MIR3150A, MIR3150B, LINC01298, HYCC1,
CCN4, SPINK5, STK31, JAKMIP2, TRA2A, MIR1229, MGAT4B, LTC4S, CANX, MAML1, PALS2, RPL13AP17, AP4M1, GRXCR2, HMHB1, TBC1D9B, ACHE, STAG3L3, TRIM56, MUC12, LINC00622, LOC541473, MAPK9, DPYS, ZNF300,
GPX3, ZNF300P1, RAD54B, FGL2, SDC2, GEMIN5, KCNK2, LOC285629, RNF145, UBLCP1, CDH17, CIBAR1-DT, NSUN5P2, FAM135B, LRRTM2, MIR3914-1, MIR3914-2, SAP25, FBXO24, LRCH4, PCOLCE-AS1, ZFAT, SEMA3E, REXO1L1P, RUFY1,
SLC36A2, KIF4B, HAO2, LSM11, THG1L, C5orf52, IGF2BP3, NCF1B, GTF2IRD2P1, JAKMIP2-AS1, NPY, SQSTM1, MRNIP, SCGB3A1, TRIM74, STAG3L1, TRIM73, CASTOR2, ATOX1, HNRNPH1, MLXIPL, TBL2, BCL7B, PMS2P9, ZFHX4,
MIR650, MIR340, MUC17, CLINT1, TNIP1, MRPL22, LINC00534, CCDC69, GM2A, ZBED8, C1QTNF2, MIR3142, SLU7, PTTG1, ADRA1B, MIR146A, FABP6, LMTK1, LOC285626, CPQ, NR3C1, SLA, DYNC1I1, SLC36A1, AGFG2,
ABLIM3, PLAC8L1, ABHD11, BICDL3P, CLDN3, CLDN4, METTL27, VPS37D, TMEM270, LAT2, EIF4H, MIR590, LIMK1, HSD3B2, CBY3, WARS2, TBX15, SPINK13, NHP2, RMND5B, GMCL2, N4BP3, FAM153CP, PROP1, SOX30,
PRELID2, NCF1C, NSUN5, TRIM50, FZD9, FKBP6, OSBPL3, STAG3L2, PMS2P5, UBE2D2, GDF6, OR2Y1, GTF2IRD1, KLHL7, CNOT6, SIL1, FLT4, HAVCR1, HAVCR2, PPP1R2B, TIMD4, GARIN3, MED7, SPARC, CCDC146,
PHF20L1, MIR106B, MIR25, MIR93, EXT1, RPL23P8, RNF130, SP4, GSAP, CDK14, IL12B, TTC1, CCNJL, KLHL7-DT, SLC7A13, PCDHGB4, PCDHGA6, PCDHGA7, PCDHGB2, PCDHGA12, PCDHGA10, PCDHGA9, PCDHGA5, PCDHGA4, PCDHGB7,
PCDHGB1, PCDHGA11, PCDHGB5, PCDHGA1, PCDHGB6, PCDHGA3, PCDHGA2, PCDHGA8, PCDHGB3, OCM, BUD23, MIR4284, DNAJC30, STX1A, ELN, NSUN5P1, GTF2IRD2B, RCC1L, PMS2P3, SPDYE5, POM121C, GRIA1, DPYSL3, LINC00847, HEIH,
MGAT1, TMEM196, MIR3146, POLR1F, G3BP1, GABRA6, NMUR2, SAP30L-AS1, FERD3L, TWIST1, MIR548AA1, MIR548D1, NIPAL4, FNDC9, SH3RF2

Set: OPM1
cell line derived from haematopoietic and lymphoid tissue (Cancer Cell Line Encyclopedia)
